Organism: Homo sapiens
Source: Rat Genome Database disease ontology annotations
Evidence codes: EXP inferred from experiment; IAGP association of genotype and phenotype

Genes annotated directly (2):
- ELANE (elastase, neutrophil expressed): EXP from CTD; IAGP from ClinVar; IAGP from OMIM; 14 more
- TCIRG1 (T cell immune regulator 1, ATPase H+ transporting V0 subunit a3): IAGP from ClinVar PMID:24753205

Disease: severe congenital neutropenia 1
A severe congenital neutropenia that has material basis in heterozygous mutation in the neutrophil elastase gene on chromosome 19p13.
Identifier: DOID:0080625
Synonyms: SCN1; severe congenital neutropenia, autosomal dominant 1
Parent terms: is a autosomal dominant severe congenital neutropenia
